Organism: Homo sapiens
Source: Rat Genome Database Pathway Ontology annotations
Evidence codes: EXP inferred from experiment

Genes annotated directly: EXP from SMPDB (20):
COL1A1, F10, F11, F12, F13A1, F13B, F2, F3, F5, F7, F8, F9, FGA, FGB, FGG, GGCX, KLKB1, PLAT, PLG, VKORC1

Pathway: tranexamic acid pharmacodynamics pathway
The pathway of tranexamic acid-target interaction and of the biochemical or physiological responses to drug. It is an inhibitor of plasminogen and used to treat bleeding conditions and in surgery to prevent excessive bleeding  Genetic variations can cause differences in the response of the organism to the drug.
Identifier: PW:0001788
Parent terms: is a tranexamic acid drug pathway
